Epithelial-mesenchymal cell, Esophagus, Oesophageal squamous cell carcinoma
Homo sapiens, CellMarker 2.0

Cell Ontology: CL:0002078
Papers: Molecular analysis of Chinese oesophageal squamous cell carcinoma identifies novel subtypes associated with distinct clinical outcomes. EBioMedicine 2020 (PMID 32580137)
Tissue: Esophagus
Condition: Oesophageal squamous cell carcinoma

Marker genes (4):
- VIM (vimentin): experiment (PMID 32580137)
- CDH11 (cadherin 11): experiment (PMID 32580137)
- CDH2 (cadherin 2): experiment (PMID 32580137)
- ZEB1 (zinc finger E-box binding homeobox 1): experiment (PMID 32580137)
